microRNA set: dopamine uptake involved in synaptic transmission
Species: Homo sapiens
Database: miEAA, miRPathDB GO Biological process mature

microRNAs (1):
- hsa-miR-153-3p
